dATP diphosphatase activity
Canis lupus familiaris, Gene Ontology annotations

Catalysis of the reaction: dATP + H2O = dAMP + H+ + diphosphate.

Identifier: GO:0008828
Synonyms: 2-hydroxy-(d)ATP pyrophosphatase activity; 2-hydroxy-(deoxy)adenosine-triphosphate pyrophosphatase activity; dATP pyrophosphohydrolase activity
Parent terms: is a nucleoside triphosphate diphosphatase activity
Aspect: molecular function
Evidence codes: IEA electronic annotation

Genes annotated directly (1):
- NUDT1 (nudix hydrolase 1): enables, IEA
